positive regulation of cytokinesis
Schizosaccharomyces pombe, Gene Ontology annotations

Any process that activates or increases the frequency, rate or extent of the division of the cytoplasm of a cell, and its separation into two daughter cells.

Identifier: GO:0032467
Synonyms: up regulation of cytokinesis; up-regulation of cytokinesis; upregulation of cytokinesis
Parent terms: is a regulation of cytokinesis; is a positive regulation of cell division; is a positive regulation of cell cycle process
Regulates: positively regulates cytokinesis
Child terms with annotated genes: positive regulation of mitotic cytokinesis (19); positive regulation of cytokinesis, site selection (4); positive regulation of cytokinesis, actomyosin contractile ring assembly (3)
Aspect: biological process
Evidence codes: IBA biological aspect of ancestor

Genes annotated directly (1):
- clp1 (Cdc14 family protein phosphatase Clp1): involved in, IBA

Further genes annotated to more specific terms (18):
etd1, mob1, rgf3, sid2, gef1, rho1, rga7, plo1, ppb1, pdk1, shk1, pck1, cdc7, cdc11, pom1, spg1, kin1, scd1
